Organism: Homo sapiens
Source: ChEA3 tissue library, urinary
Content: genes co-expressed with the factor in samples of this tissue

Co-expressed genes (300):
C6orf15, GCG, MUC16, CCDC34P1, RP1-66H9.1, CYP2A7P1, PTX4, RPL5P17, RP4-597J3.1, RP11-5A11.1, MARK2P15, RP11-191A15.2, IGKV2-4, RP1-90J20.14, MUC5AC, RP11-344N17.6, AC097463.1, ELOCP20, RPS27P26, AC103563.5, RP11-5A11.2, CTD-2210A23.1, RP11-589C21.1, CFL1P3, SNRPEP7,
RP11-511I11.2, FNTAP1, ATG9B, RP11-44N12.4, MT2P1, RP11-779O18.4, RP11-108K3.5, TCEA1P1, CTD-2182N23.1, PDZPH1P, ANK1, BNIP3P32, AC008069.2, PDCL3P7, RPL36AP35, RP11-155G15.3, RP11-626A5.2, HGFAC, MRPL57P7, PPIAP9, RP11-672A2.7, KLHDC7B, RP11-560I19.2, RP11-567B20.2, GRAMD2A,
AC009500.2, CTC-329H14.1, CALB2, AC063976.1, AC011753.6, KCNMB3P1, YY1P2, MTCO1P39, PDCD5P1, UBE2Q2P4Y, UBE2Q2P5Y, ARF4P3, HNRNPMP2, HSPE1P6, PARP12, CTD-2516K3.3, PHB1P16, ACSM1, SLC1A7, RPS27P23, AC063976.2, RP11-405F3.2, CAPN8, RP11-467J12.2, RP11-232D9.1,
RAD1P1, ASS1P11, RPL7P29, RP11-109P14.2, RP4-533D7.3, RP11-1072N2.4, RPS23P4, RANP7, AC009963.6, UBE2WP1, RP11-288G3.4, CTC-534B23.1, SOCS5P3, RP11-756D7.1, COX6CP15, RAC1P4, RP11-1134I14.2, UBE2MP1, RP11-810P12.1, NPM1P36, RP4-785J1.1, GAPDHP55, CDSN, RP11-188I24.1, NALCN,
NAP1L1P2, RP11-192C21.1, TPST2P1, MRPS33P2, RP11-336N8.2, HPRT1P3, ASS1P10, CYP2A7, RP11-97C18.1, CFL1P6, NEBL, RP11-622C24.1, RP1-97D16.1, RPL12P50, RP4-555N2.4, RP11-310A13.2, GAPDHP37, CTD-2105E13.6, CTD-2517O10.5, RP1-232L22__B.1, ADAMTSL4, RP11-420H19.2, RBMXP1, RP11-333A23.1, RP11-322D14.1,
CCNQP1, RPL23AP19, RP11-569G9.7, HMGN2P18, SKA2P1, NANOGP6, RP11-101P17.14, AC091304.1, CTD-2031P19.4, RPL41P5, FTMT, RP11-309P22.1, NME2P1, RP1-305G21.1, DNAJC8P1, TUBB2BP1, AC098824.6, OSBPL3, PON3, COX6CP6, RP11-548K12.6, RPS4XP7, MYO18B, CROCCP4, AIM2,
PEBP1P3, PRAMEF17, RP11-178H8.3, RPS17P8, AC021876.4, RAC1P7, AC008264.4, CTD-2515C13.1, RP11-444J21.2, SBK3, PSMC1P12, RP11-282M16.1, RP4-753D5.3, NUTF2P7, RP11-291L19.1, CDK5P1, NLRC5, FTLP16, RP11-367J7.4, PSORS1C1, AL590763.5, NKX2-6, RPL7AP72, VDAC1P3, RPL23AP91,
DOCK4, OR5H5P, RP3-354N19.1, RP11-136G2.1, ASS1P6, ENSAP1, RP11-379K17.5, ATP5PD, RP11-216N21.2, PRELID1P3, RP11-371E8.2, AK4P6, RP11-101B14.1, SFPQP1, FARSBP1, RP11-365O16.1, GARIN5B, GOLGA2P9, CTA-440B3.1, AC005740.3, RP11-8J23.1, VTI1BP3, SAMD13, MEGF10, GPR42,
ARGFXP1, SUMO1P1, DNM1P47, RPL12P47, CALM1P1, AK4P3, RPL9P16, ACTBP14, CH17-124M20.1, FXNP2, AP1B1P2, VN1R33P, RP11-463O9.1, ODF4, PLA2G10, ARHGAP42P2, RP11-841C19.4, GK2, RP11-571I18.2, HMGB1P45, RP11-386I14.2, MIX23P5, CYCSP27, TUBB4BP2, TBX10,
EPSTI1, RP11-613F7.1, C16orf90, ZSWIM5P1, AC073109.2, CTD-2349P21.1, ACOT12, RP11-841C19.1, RP11-681N23.1, ELOCP31, PRSS38, FBXO9, BTF3P13, DENND2B, CTD-3193K9.1, SYT14, TAB3P1, RP11-600G3.1, OR10A2, SEPHS1P4, MYH16, PRKAG3, DASS-23B5.2, AMZ1, NRBF2P3,
RP11-1021N1.1, NRBF2P1, ZMAT5, GAS2, RP6-191P20.3, RPSAP1, FTH1P1, RP11-361A23.3, HS3ST2, FCF1P6, CTD-2369P2.10, AC105402.3, GPX1P1, SLC9A3P1, PAEP, OR10A5, ADAMTS6, IGBP1P5, GAPDHP28, CYP2A6, ITPRID2, RP1-305B16.3, RP13-313G19.2, SETP2, AC087499.5,
RNF7P1, PYDC2, RAB37, ATP7B, ASS1P5, GGTLC2, RP11-44N17.1, RPS20P24, CROCCP1, ZNF485, ATP5F1CP1, RP4-655L22.4, RP11-571E6.1, EIF4A1P9, RP11-490D19.8, MTHFD2P3, AC013399.3, MICA, PHB1P21, RP11-336A10.7, RPL37P15, ASAH2B, CTA-125H2.3, AC083873.4, HSPE1P8

Transcription factor: GSX2 (GS homeobox 2)
